Organism: Homo sapiens
Source: ChEA3 tissue library, other lower GI
Content: genes co-expressed with the factor in samples of this tissue

Co-expressed genes (300):
DYTN, FSCN1P1, BTBD6P1, BCAP31P1, RP11-51L5.7, ZNF534, CHCHD3P3, TM4SF19-DYNLT2B, HERC2P7, KRT8P48, RP3-437C15.1, RP5-1047A19.6, RP11-571M6.15, RNF5P1, MTND2P21, RP11-409C19.2, LAMTOR3P2, TRBV4-1, AC006116.27, ZPR1P1, EEF1B2P7, CH17-296N19.1, KRT18P51, RP11-350E12.5, WFDC6,
OTUD4P1, RPL12P28, DEFB4B, GGT4P, CTD-2587H24.4, SHLD2P2, RPS4XP9, BTG4, TSGA13, AC004980.10, NKAIN2, CDSN, GRAMD4P7, ZNF541, NOXO1, BUD13P1, SPDYE8, ROPN1, RP11-347C12.1, FMO9P, SINHCAFP1, CH507-9B2.4, AL135791.1, DND1, RNF223,
MTCO1P14, PLAC8L1, EEF1A1P26, GBP6, EEF1DP4, RP11-428G5.7, FAM24B, CELF5, RPL31P15, DIRAS3, LRRC56, ATOH8, RGPD3, RP11-290L7.5, SLC2A14, PIK3IP1, FTH1P1, RP11-296P7.4, RPSAP6, WTAPP1, MKRN9P, AC068533.7, KLHDC7B, LPAR2, CDKN2D,
RP11-824M15.3, CHRNA10, RP11-496D1.2, RP11-99A14.1, SLC49A3, RP11-157F20.1, ODAM, SURF1, SLC66A1LP, S100P, SAMD10, SECTM1, SPMIP8, MARS2, MTND1P15, SLC9C2, PLA2G2D, RP11-193H5.8, UNC45B, CAMK2A, SYNPO2L, DRD4, C15orf62, RASL10A, RP1-182O16.1,
PKIB, CASS4, ARHGEF33, TIGD4, NOS3, C19orf33, FAM174C, AC005822.1, LIME1, NACA4P, NRL, FLOT2, TMEM52, HPR, GOLGA6L10, MON1A, ALDH8A1, FRMD8, DEFB1, DSCAML1, ZNF222, DNAJC5B, ASGR1, HRCT1, PGBD5,
RPS23P6, SPX, HMGB1P8, BNIP3P37, EEF1A1P4, RPL17P50, AIPL1, PTGER1, RP11-49K24.6, EEF1A1P19, DIPK1C, ZGLP1, SNTG1, ZNF787, TMEM108, FAM120A2P, PLEKHM1, HMGB1P35, STK32C, CYSRT1, GAPDHP62, TTLL11, MYOC, RADX, TNNC2,
POU6F1, TESC, GRIN1, CRIP1, PCYT1B, USP9YP3, SLC47A2, PRR19, S100A1, SRPK3, CHST9, OPRD1, TBC1D3JP, CLCF1, CNGA4, PLA2G2C, ALDH3A1, PBX4, GSTA3, MIEF2, ABCB9, CIMAP1B, ZNF695, SPACA7, CATSPERD,
CCL15-CCL14, MATK, AL049794.1, TBX19, SALL4, AK8, BATF3, PREB, NLRX1, AC008686.1, FRG1KP, RPUSD1, WDR83, KRTAP9-6, RP11-217O12.1, NT5M, SLC6A12, CACFD1, CD160, INMT-MINDY4, GGTLC3, DEDD2, MAP6D1, BORCS7-ASMT, SHLD2P1,
SEPTIN7P6, BIK, CH507-9B2.1, C22orf39, ZNF599, STC1, APEX2, PADI4, ORM1, DNAH17, AL928654.7, RP11-435F17.3, CTA-963H5.5, CDC34, ZNF653, RP11-766F14.2, DDX25, PSEN2, MYH7B, RUSC1, SPDYE10, SLCO4A1, PEDS1, DRC7, PRR36,
CLDN4, PDZK1IP1, TMEM61, MAGIX, ADAT3, HDAC11, RGS6, LRRC24, NOVA2, LTB4R2, CCHCR1, CFAP45, GPX1, SPATS1, PFKP, MYL10, RFX2, CTD-2666L21.2, HMGN2P8, CDA, FAM76A, KRT7, GLI4, SNIP1, CH17-264B6.3,
WDR55, MTMR14, YBX1P6, INHBB, TWF2, TRIM61, MIP, ACTMAP, CHST1, SPDYE6, CA6, GAST, CAPN10, LRRC14, CLDN3, SVOP, PPP1R42, ARPIN-AP3S2, DYNC2I2, H1-12P, RP11-29H23.5, SH2D1B, ADAM29, BBC3, KLHDC7A,
CD164L2, DBNDD1, FNBP1P1, TEKT4, CLDN8, ERN2, HOXB5, ZNF829, MTATP8P2, C5orf46, ACAN, RPL10P15, RP11-32B5.1, PKN3, IGHMBP2, BAG1, NTRK1, RP11-745O10.4, SLC29A2, CASTOR3P, POMT2, MAFK, CFAP300, ZC2HC1C, H2AC19

Transcription factor: BHLHA15 (basic helix-loop-helix family member a15)
